Organism: Homo sapiens
Source: Harmonizome dataset GeneSigDB Published Gene Signatures
Set type: PubMedID
Association: gene-PubMedID associations by PubMedID of publication reporting gene signature
Measurement: association by data aggregation

Genes (11):
MAGI1, SLC1A2, A2M, SLIT2, FGG, PHKA2, LTA, NRXN2, ITGAV, MAPK8IP3, ATG5

Gene list: 18959789-Table8
Study: PMID:18959789
Link: http://genesigdb.org/genesigdb/signaturedetail.jsp?signatureId=18959789-Table8
